GO term: adenylate cyclase-activating adrenergic receptor signaling pathway
Species: Xenopus laevis
Database: Gene Ontology annotations
Description: An adenylate cyclase-activating G protein-coupled receptor signaling pathway initiated by a ligand binding to an adrenergic receptor on the surface of the target cell, and ending with the regulation of a downstream cellular process.
Identifier: GO:0071880
Synonyms: activation of adenylate cyclase activity by adrenergic receptor signalling pathway; adrenergic receptor, adenylate cyclase activating pathway; adrenergic receptor, adenylyl cyclase activating pathway
Parent terms: is a adenylate cyclase-activating G protein-coupled receptor signaling pathway; is a adrenergic receptor signaling pathway
Aspect: biological process
Evidence codes: ISS sequence or structural similarity

Genes annotated directly (1):
- adcy9.L (adenylate cyclase 9 L homeolog): acts upstream of or within, ISS
